# nuclear type mitochondrial complex I deficiency 1

Organism: Danio rerio
Source: Alliance of Genome Resources disease annotations
Evidence codes: IEA electronic annotation

A nuclear type mitochondrial complex I deficiency that has material basis in homozygous or compound heterozygous mutation in the NDUFS4 gene on chromosome 5q11.2.

Associated genes (1):
- ndufs4 (NADH:ubiquinone oxidoreductase subunit S4): implicated via orthology, IEA based on NDUFS4 (Hsa)

Identifier: DOID:0112074
Synonyms: MC1DN1
Parent terms: is a autosomal recessive disease; is a nuclear type mitochondrial complex I deficiency
